Transcription factor: ELF5 (E74 like ETS transcription factor 5)
Species: Homo sapiens
Database: UniBind robust binding sites
Method: ChIP-seq peaks with a well-placed motif match, within 1000 bases of a transcription start site; from most of the collection's experiments

Genes with a site, most supported first (131):
- AXDND1 (axonemal dynein light chain domain containing 1)
- SMG7 (SMG7 nonsense mediated mRNA decay factor)
- SMG7-AS1 (SMG7 antisense RNA 1)
- RBM34 (RNA binding motif protein 34)
- ENSG00000289114
- CDC123 (cell division cycle 123)
- NUDT5 (nudix hydrolase 5)
- HNRNPF (heterogeneous nuclear ribonucleoprotein F)
- CISD1 (CDGSH iron sulfur domain 1)
- SEC24C (SEC24 homolog C, COPII component)
- LOC124902453 (uncharacterized LOC124902453)
- CPEB3 (cytoplasmic polyadenylation element binding protein 3)
- MARCHF5 (membrane associated ring-CH-type finger 5)
- FFAR4 (free fatty acid receptor 4)
- NOC3L (NOC3 like DNA replication regulator)
- ARHGAP19 (Rho GTPase activating protein 19)
- ARHGAP19-SLIT1 (ARHGAP19-SLIT1 readthrough (NMD candidate))
- CYP2E1 (cytochrome P450 family 2 subfamily E member 1)
- TSSC4 (tumor suppressing subtransferable candidate 4)
- TIMM10 (translocase of inner mitochondrial membrane 10)
- AP000640.1
- FIBP (FGF1 intracellular binding protein)
- FAM76B (family with sequence similarity 76 member B)
- CEP57 (centrosomal protein 57)
- TMEM123 (transmembrane protein 123)
- ENSG00000287245
- C11orf52 (chromosome 11 open reading frame 52)
- DPAGT1 (dolichyl-phosphate N-acetylglucosaminephosphotransferase 1)
- C2CD2L (C2CD2 like)
- KDM5A (lysine demethylase 5A)
- CCDC77 (coiled-coil domain containing 77)
- PTPN6 (protein tyrosine phosphatase non-receptor type 6)
- INTS13 (integrator complex subunit 13)
- FGFR1OP2 (FGFR1 oncogene partner 2)
- IPO8 (importin 8)
- AC012673.1
- ENSG00000276058
- CCNT1 (cyclin T1)
- DDX23 (DEAD-box helicase 23)
- KRT8 (keratin 8)
- TMBIM4 (transmembrane BAX inhibitor motif containing 4)
- ENSG00000228144
- ELK3 (ETS transcription factor ELK3)
- CHFR (checkpoint with forkhead and ring finger domains)
- ENSG00000236617
- MRPL52 (mitochondrial ribosomal protein L52)
- ENSG00000279140
- MKRN3 (makorin ring finger protein 3)
- EMC7 (ER membrane protein complex subunit 7)
- PGBD4 (piggyBac transposable element derived 4)
- TRIP4 (thyroid hormone receptor interactor 4)
- ENSG00000260173
- BBS4 (Bardet-Biedl syndrome 4)
- HIGD2B (HIG1 hypoxia inducible domain family member 2B)
- IDH3A (isocitrate dehydrogenase (NAD(+)) 3 catalytic subunit alpha)
- MEF2A (myocyte enhancer factor 2A)
- ZNF668 (zinc finger protein 668)
- ZNF646 (zinc finger protein 646)
- VPS25 (vacuolar protein sorting 25 homolog)
- GJC1 (gap junction protein gamma 1)
- EPN3 (epsin 3)
- TOB1 (transducer of ERBB2, 1)
- TOB1-AS1 (TOB1 antisense RNA 1)
- GRB2 (growth factor receptor bound protein 2)
- ENSG00000265342
- MYL12B (myosin light chain 12B)
- MYL12-AS1 (MYL12A and MYL12B antisense RNA 1)
- INO80C (INO80 complex subunit C)
- ENSG00000267140
- ENSG00000289891
- TRIP10 (thyroid hormone receptor interactor 10)
- GPR108 (G protein-coupled receptor 108)
- ZNF570 (zinc finger protein 570)
- ZNF569 (zinc finger protein 569)
- E2F6 (E2F transcription factor 6)
- KANSL3 (KAT8 regulatory NSL complex subunit 3)
- CHCHD5 (coiled-coil-helix-coiled-coil-helix domain containing 5)
- DNPEP (aspartyl aminopeptidase)
- SLX4IP (SLX4 interacting protein)
- SNRPB2 (small nuclear ribonucleoprotein polypeptide B2)
- AL034428.1
- Y_RNA
- SCAND1 (SCAN domain containing 1)
- SNHG17 (small nucleolar RNA host gene 17)
- PIGT (phosphatidylinositol glycan anchor biosynthesis class T)
- UBE2L3 (ubiquitin conjugating enzyme E2 L3)
- RBSN (rabenosyn, RAB effector)
- ENSG00000289750
- TTC14 (tetratricopeptide repeat domain 14)
- TTC14-DT (TTC14 divergent transcript)
- NCBP2 (nuclear cap binding protein subunit 2)
- NCBP2AS2 (NCBP2 antisense 2 (head to head))
- NFKB1 (nuclear factor kappa B subunit 1)
- AF213884.3
- ELOVL6 (ELOVL fatty acid elongase 6)
- ENSG00000288913
- C5orf34 (chromosome 5 open reading frame 34)
- AC114956.1
- SMIM15 (small integral membrane protein 15)
- ENSG00000251279
- RAD50 (RAD50 double strand break repair protein)
- WDR55 (WD repeat domain 55)
- DELE1 (DAP3 binding cell death enhancer 1)
- LINC01962 (long independently transcribed non-coding RNA 1962)
- ENSG00000250222
- TBPL1 (TATA-box binding protein like 1)
- LOC128092253 (umcharacterized LOC128092253)
- MTFR2 (mitochondrial fission regulator 2)
- ARFGEF3 (ARFGEF family member 3)
- CDK6-AS1 (CDK6 antisense RNA 1)
- MTPN (myotrophin)
- MTMR9 (myotubularin related protein 9)
- AF131216.4
- NAT1 (N-acetyltransferase 1)
- TRIM35 (tripartite motif containing 35)
- PTK2B (protein tyrosine kinase 2 beta)
- IKBKB (inhibitor of nuclear factor kappa B kinase subunit beta)
- IKBKB-DT (IKBKB divergent transcript)
- OXR1 (oxidation resistance 1)
- ENSG00000253582
- TAF2 (TATA-box binding protein associated factor 2)
- AP005717.2
- C8orf76 (chromosome 8 open reading frame 76)
- MINCR (MYC-induced long non-coding RNA)
- RABEPK (Rab9 effector protein with kelch motifs)
- DNLZ (DNL-type zinc finger)
- PHF8 (PHD finger protein 8)
- BTK (Bruton tyrosine kinase)
- RPL36A (ribosomal protein L36a)
- RPL36A-HNRNPH2 (RPL36A-HNRNPH2 readthrough)
- SLC25A14 (solute carrier family 25 member 14)
